Organism: Homo sapiens
Source: Rat Genome Database disease ontology annotations
Evidence codes: EXP inferred from experiment; IAGP association of genotype and phenotype

Genes annotated directly (1):
- ADAR (adenosine deaminase RNA specific): EXP from CTD; IAGP from ClinVar; IAGP from OMIM; 14 more

Disease: dyschromatosis symmetrica hereditaria
A pigmentation disease characterized by progressively pigmented and depigmented macules, often mixed in a reticulate pattern, concentrated on the dorsal extremities.
Identifier: DOID:0060257
Synonyms: DSH; DSH1; Dyschromatosis Symmetrica Hereditaria 1; Familial reticulate acropigmentation of Dohi; RAD; reticulate acropigmentation of Dohi
Parent terms: is a pigmentation disease
